Organism: Homo sapiens
Source: Enrichr library Rare Diseases AutoRIF ARCHS4 Predictions
Set type: genes associated with a disease
Resource: https://amp.pharm.mssm.edu/geneshot/

Genes (200):
A2ML1 AADACL3 ABCA12 ADGRF4 ADH1A AFM ALDH3B2 ALOX12B ALOXE3 ALS2CL ANXA8L1 AQP3 ARG1 ASPRV1 AWAT2 BICDL2 BTBD16 C8A C8B CALML3 CALML5 CAPN14 CAPNS2 CDSN CERS3
CNFN CRCT1 CRNN CRYBG2 CST6 CSTA CSTB CTC-518B2.8 CWH43 CYP4F22 CYP4F29P CYSRT1 DCD DEFB4A DEFB4B DGAT2L6 DMKN DPYS DSC1 DSC3 DSG1 DSG3 DSP DUOXA1 ECM1
ELOVL3 ENDOU EPHX3 EPS8L1 EVPL FAM25A FOXN1 GBP6 GJB2 GJB3 GJB4 GJB5 GJB6 GPR15LG GRHL1 GRHL3 GYS2 HR IFFO2 IL36G IL36RN ITIH1 IVL JUP KLK10
KLK12 KLK13 KLK7 KPLCE KPRP KRT1 KRT10 KRT13 KRT14 KRT15 KRT16 KRT25 KRT27 KRT31 KRT33A KRT33B KRT35 KRT4 KRT6A KRT6B KRT6C KRT71 KRT74 KRT78 KRT79
KRT83 KRT85 KRTAP1-1 KRTAP1-5 KRTAP16-1 KRTAP26-1 KRTAP4-7 KRTAP9-3 KRTDAP LAD1 LCE1C LCE1F LCE2B LCE2C LCE2D LCE3D LCE6A LGALS7 LGALS7B LORICRIN LY6D LY6G6C LYPD2 LYPD3 MAB21L4
MAL MBL2 MUC21 NCCRP1 NECTIN1 NECTIN4 ORM2 PADI1 PERP PGLYRP3 PGLYRP4 PI3 PITX1 PKP1 PKP3 PLA2G2F PLA2G4E PLA2G4F PM20D1 PPL PPP1R13L PROM2 PRR9 PRSS22 PRSS27
PSAPL1 PSORS1C2 RAB25 RARG RHCG RNF39 RP1-20N18.10 S100A14 S100A7 S100A7A SACK1C SACK1G SBSN SCEL SDC1 SERPINB12 SERPINB13 SERPINB4 SFN SLURP1 SPINK5 SPINK7 SPRR1A SPRR1B SPRR2A
SPRR2B SPRR2D SPRR2E SPRR2F SPRR2G SPRR3 SPRR4 SULT2B1 TACSTD2 TCHHL1 TGM1 TGM3 TMEM79 TMPRSS11B TMPRSS11D TMPRSS11E TP63 TRIM29 UPK1A UPK2 VSIG10L VSIG8 WFDC5 ZNF185 ZNF750

Gene list: Uncombable hair syndrome
